CHAMP1-related intellectual disability-facial dysmorphism-behavioral abnormalities syndrome
Homo sapiens, Orphanet rare diseases and associated genes

A rare malformation syndrome characterized by global developmental delay with intellectual disability, speech delay, hypotonia, neurobehavioral symptoms including autism spectrum disorder, repetitive behaviors, attention deficit hyperactivity disorder, and sleep abnormalities. Dysmorphic facial features may include microcephaly (or sometimes macrocephaly), a round face, a flat head with a shortened forehead, hypertelorism, upslanted palpebral fissures, bulbous nose, wide nasal bridge, short philtrum, tented upper lip, and dental abnormalities (most commonly retained primary teeth). Additional clinical features can include recurrent infections, cyclic vomiting syndrome, seizures, and nonspecific congenital malformations.

Identifier: ORPHA:692193
Parent terms: is a Multiple congenital anomalies/dysmorphic syndrome-intellectual disability; is a Genetic multiple congenital anomalies/dysmorphic syndrome-intellectual disability

Associated genes (1):
- CHAMP1 (chromosome alignment maintaining phosphoprotein 1): disease-causing germline mutation(s), PMID:37628598 PMID:35271727
